S07-2010
Homo sapiens, Probes & Drugs

Targets (4):
- AKR1C1 (aldo-keto reductase family 1 member C1): biochemical pActivity 6.33; cellular pActivity 6.33
- AKR1C2 (aldo-keto reductase family 1 member C2): biochemical pActivity 6.14; cellular pActivity 6.14
- AKR1C3 (aldo-keto reductase family 1 member C3): biochemical pActivity 6.72; cellular pActivity 6.96
- AKR1C4 (aldo-keto reductase family 1 member C4): biochemical pActivity 6.44; cellular pActivity 6.44
